Organism: Danio rerio
Source: Alliance of Genome Resources disease annotations
Evidence codes: IEA electronic annotation; TAS traceable author statement

Associated genes (2):
- gmds (GDP-mannose 4,6-dehydratase): implicated, TAS (p31erb) PMID:21060795
- slc35c1 (solute carrier family 35 member C1): implicated via orthology, IEA based on SLC35C1 (Hsa), Slc35c1 (Mmu)

Disease: congenital disorder of glycosylation type IIc
A congenital disorder of glycosylation type II that has material basis in an autosomal recessive mutation of the SLC35C1 gene on chromosome 11p11.2.
Identifier: DOID:0070255
Synonyms: CDG2C; CDG IIc; CDGIIc; congenital disorder of glycosylation type 2C; Rambam Hasharon syndrome; RHS
Parent terms: is a congenital disorder of glycosylation type II; is a autosomal recessive disease
